[heparan sulfate]-glucosamine 3-sulfotransferase activity
Sus scrofa, Gene Ontology annotations

Catalysis of the reaction: alpha-D-glucosaminyl-[heparan sulfate](n) + 3'-phosphoadenylyl sulfate = 3-sulfo-alpha-D-glucosaminyl-[heparan sulfate](n) + adenosine 3',5'-bisphosphate + H+.

Identifier: GO:0008467
Parent terms: is a heparan sulfate sulfotransferase activity
Aspect: molecular function
Evidence codes: IBA biological aspect of ancestor; IEA electronic annotation

Genes annotated directly (2):
- HS3ST5 (heparan sulfate-glucosamine 3-sulfotransferase 5): enables, IEA; IBA
- HS3ST1 (heparan sulfate-glucosamine 3-sulfotransferase 1): enables, IEA; IBA

Genes annotated directly: enables, IBA; IEA (5):
HS3ST2, HS3ST3A1, HS3ST3B1, HS3ST4, HS3ST6
